Module: T cell activation (IV) (M52)
Species: Homo sapiens
Database: Blood transcription modules (Li and others, 2014)

Genes (13):
- CD3E (CD3 epsilon subunit of T-cell receptor complex)
- CD5 (CD5 molecule)
- GATA3 (GATA binding protein 3)
- GFI1 (growth factor independent 1 transcriptional repressor)
- LAG3 (lymphocyte activating 3)
- LCK (LCK proto-oncogene, Src family tyrosine kinase)
- LPXN (leupaxin)
- PTPN6 (protein tyrosine phosphatase non-receptor type 6)
- PTPRC (protein tyrosine phosphatase receptor type C)
- SELL (selectin L)
- SPI1 (Spi-1 proto-oncogene)
- UNC93B1 (unc-93B1 regulator of TLR signaling)
- XCL1 (X-C motif chemokine ligand 1)
